Mouse 287 CA1
Mus musculus, Enrichr library Allen Brain Atlas 10x scRNA 2021

Set type: marker genes of a cell type
Resource: https://portal.brain-map.org/

Up-regulated or higher (558):
Bcap29, Nr6a1, Uchl3, Mgat4a, Sdf2, Nrdc, Fam117b, Tomm34, Dnmt1, Vcp, Sacm1l, Numbl, Bag4, Nrf1, Pigs, Hdlbp, Cyb5r1, Fbxo34, Stard7, Cacul1, Ric1, Lipa, Nipa2, Serp1, Riok3,
Snd1, Gm28153, Tnrc18, Auh, Gpr27, Nf2, Kpna4, Unc5a, Plekhg5, Zfp207, Rpl36al, Ppil4, Wdr77, GM26573, Dstyk, Prmt2, Chordc1, Ypel5, Ipo7, Surf4, Cul5, Zmym2, Chpf2, Cep20, Trir,
Mtfp1, Heatr6, Anapc5, Golga4, Edem3, Stip1, Actr10, Strap, Scfd1, Uba1, Tmem59l, Gprin1, Parp1, Chrd, Ppfia3, Pds5a, Sec11c, Dcaf12l1, Rnf149, Septin9, Bltp2, Osbpl11, Ssrp1, Sptlc1, Hsf2,
Zng1, Abhd17c, Zzef1, Rbm5, Clptm1, Sh3bp5, Fam171a2, Zswim5, Kbtbd11, Psmd14, Slitrk4, Bcl2l1, Dnajb11, Hdac5, Fam120b, Fbrsl1, Zfp141, Ddb1, Gorasp2, Crppa, Tmem135, Rundc3b, Kcna4, Cbx3, Hectd2,
Metap2, Pcbp1, Ddx42, Rraga, Zfp445, Vps50, Dcakd, Rnf19a, Pi4k2a, Rasa1, Nagk, Dhx9, Cep170, Ahdc1, Arl14ep, Parp8, Gak, Cops8, Picalm, Secisbp2l, Ndufa3, 2310022A10Rik, Ythdc1, Immp2l, Ssb,
Usp40, 4833439L19Rik, Ppp4r4, Ift80, Srsf9, Zfp318, Sin3b, Dgat2, Brd2, Wdr13, Adam11, Fndc4, Insig2, Togaram1, Tulp3, Vldlr, Mlxip, Mrpl48, Ipo11, Csnk2a1, Usp11, Nr4a3, Sp3os, Crtac1, Tsc1,
Rtl6, Fstl1, Nup214, Ptpn9, Yipf5, Mbd3, Cc2d1a, Kat6b, Spryd7, Sympk, Zfp91, Ptpn3, Steep1, Pgam5, Adam15, 2900026A02Rik, Vhl, Trpc4ap, Zfp260, Magee1, 2810455O05Rik, Tubgcp5, Sgsm2, Ankmy2, Vps26b,
Lrig2, Pakap, Ppp1r8, Gm45435, Entpd6, Fhl1, Ccnl2, Apmap, Gal3st3, Usp45, Atp5mk, Ccdc71, Fbxo38, Prkcsh, 2900079G21Rik, Ints6, Lmtk3, Nxf1, Mblac2, Grsf1, Fam53c, Zfp292, Clip4, Syngap1, Supt6,
C1qtnf4, Ckap5, Cdk7, Man2c1, Pcbp3, Shisa7, Tug1, Tigar, Brsk1, Nexmif, Yeats2, Vdac3, Tia1, Ptpru, Asphd2, Rtca, Shank3, Psme3, Ipmk, Hnrnpll, Wapl, Usp20, Hrh3, Ythdf3, Cpt1c,
Xpnpep1, Vps52, Zfp280d, Mtif2, Gmds, Rgmb, Drp2, Dstn, Wdr1, Uso1, Ankrd10, 2700049A03Rik, Hgsnat, Dnal1, Agap2, Plxnc1, Gtf2e1, Gpr45, Akap13, BC002059, Tnfrsf21, Wdtc1, Zmym3, Slc6a15, Gpn1,
Clcn7, Alkbh8, Ndufv2, Lman2, Ifngr2, Chst2, Ptpn2, Hectd1, Grk6, Ube2d1, Tceal5, Trp53inp2, Tubb4b, Frs2, Kif3b, Mark4, Tmem35a, Ak4, Tbc1d19, Cfap300, Xpot, Nat14, Tmem19, Alg10, Ube2a,
Arel1, Fnbp4, Garem1, Wipi2, Gns, Cdc40, Wdr43, Kmt2d, Hook1, Prrc2a, Nploc4, Derl1, Fubp3, Vps53, Tor1aip1, Usp7, Memo1, Efna3, Socs2, Ptov1, Sf3a1, Pdk3, Pcdh1, Cnot2, Dad1,
D430019H16Rik, Sap18, Armcx3, Kdm2a, Trak2, Ncapd3, Stam, Elavl1, Agk, Mindy3, Eif4b, Sos1, Amfr, Dact3, Zfp346, Mtmr3, Bcr, Ankhd1, Carf, H13, Sdhb, Ift81, Speg, D630045J12Rik, Slc37a3,
Dgkd, Lrch1, Asb7, Etf1, Srr, Ctr9, Copg2, Git1, Fam171a1, Kcnc3, Pdia6, Sipa1l3, Ccdc112, Ankrd13c, Psmd5, Fkbp15, Syt5, Cbfa2t2, Eif3c, Chd8, Scap, Susd6, GM26551, Ksr1, Txlng,
Lypla2, Bdh1, Ivd, Cep83, Snrpd3, Zfhx2, Nucb1, Rab40c, Mrpl10, Fbxl5, Rnf34, Ilf3, Mia3, Dnajc18, Hes1, Myef2, Chid1, Clk4, Atp5f1c, Odf2, Ssr3, Ap2a1, Lmln, Cog6, Arhgef28,
Chd1, Psma1, Pik3r2, Ar, Nub1, Prkab2, Smarca1, Fam13c, Zmym1, Sec24b, Usp5, Kpnb1, Exoc3, Cpd, Atg101, Eno1, Gopc, Vps8, Rragb, Rbm22, Nono, Klhl12, Doc2b, Retreg3, Ubap2l,
Mageh1, Mboat2, Cdc27, Drg1, Tnpo2, Arfip2, Gdpd1, Ndufaf4, Sf1, Nabp1, Traf3ip2os1, Nadk, Sufu, Eml4, Nkain4, Vma21, Lrrn2, Abhd17b, Runx2, Fam76a, Dcaf8, Atxn2l, Paqr9, Rchy1, Lrrc28,
Cttn, Dhx15, Mrpl33, Armc9, Ndn, Zranb1, Fbxo36, Dhx36, Safb, Rab21, G3bp1, Tmx3, Hibadh, Msrb1, Sarnp, Tent4a, Stx16, Rasl11b, Vcpip1, Rhot1, Rab8b, Ccar1, Med14, Catspere2, Itga8,
Ube2q1, Cops2, Slc39a11, Zfp821, Stk40, Usp48, Casd1, Tada1, Grhl1, Ap1b1, Traf3, Phrf1, Wscd2, Samd4b, Sh3glb2, Zbtb11, Ndufaf8, Samm50, Smarca4, Icam5, Sptb, Lsm8, Kdm4c, Foxj3, Sfswap,
Coq4, Tlk2, Dhx30, Mmd2, Rbbp7, Pmm1, Psmd3, Ccz1, Med13, Ppp6r2, Pja1, Pik3cb, Kdelr1, Hspd1, Crym, Zfp532, Uhrf2, Dalrd3, Lztfl1, Rab3gap1, Tmem131, Rnf20, Vbp1, Rcor3, Ap3b2,
Tmem8b, Ccdc148, Dnaaf10, Zfp281, Mettl15, Nol6, Naa15, Thoc2, Tbck, Fmr1, Wwc2, Srp72, Rpl31, Ttc5, Rmnd5a, Gpr162, Eftud2, Kdm4b, Anapc1, Elovl4, Aup1, Cd99l2, Rrp7a, Gm48166, Ap3m2,
Usp47, Rnf145, Cyfip1, Cotl1, Mlec, Ndufv1, Brd9, Capns1, Tmem183a, Rsl1d1, Srsf6, Uggt2, Msl2, Psmd11, Csnk1d, Rhbdd2, Neurl1a, Actl6b, Zfp664, Zfp282, Tmem63b, Tasp1, Cdc16, 3110039M20Rik, Whr1,
Dr1, Jkamp, Cstf2t, Scaf4, Inpp5b, Neurl4, Rybp, Dag1

Down-regulated or lower (7):
Rph3a, Dscam, Kcnb2, Satb2, Fnbp1l, Slc6a1, Ncald
